Organism: Rattus norvegicus
Source: Gene Ontology annotations
Aspect: molecular function
Evidence codes: IEA electronic annotation; ISO sequence orthology; ISS sequence or structural similarity

Genes annotated directly (2):
- Gpd1: enables, IEA; ISS
- Gpd1l: enables, ISO

GO term: glycerol-3-phosphate dehydrogenase (NAD+) activity
Catalysis of the reaction: NAD+ + sn-glycerol 3-phosphate = dihydroxyacetone phosphate + H+ + NADH.
Identifier: GO:0141152
Synonyms: alpha-glycerol phosphate dehydrogenase (NAD) activity; alpha-glycerophosphate dehydrogenase (NAD) activity; glycerol phosphate dehydrogenase (NAD) activity; glycerol-3-phosphate dehydrogenase (NAD) activity; glycerol-3-phosphate dehydrogenase [NAD+] activity; glycerophosphate dehydrogenase (NAD) activity
Parent terms: is a glycerol-3-phosphate dehydrogenase [NAD(P)+] activity
